Organism: Homo sapiens
Source: MSigDB 2026.2.Hs, GO biological process

Members (18):
ADGRG6 ARHGEF10 CNTNAP1 DAG1 DICER1 LGI4 MYOC NCMAP NDRG1 NF1 PALS1 PARD3 PI4KA PLEC PRX SIRT2 SKI SOD1

Set: GOBP_PERIPHERAL_NERVOUS_SYSTEM_AXON_ENSHEATHMENT
peripheral nervous system axon ensheathment
Exact source: GO:0032292
